Opioid receptor mu (MOP)
Therapeutic Target Database, successful target

Gene: OPRM1
Synonyms: hMOP; Mu-type opioid receptor; Mu opioid receptor; Mu opiate receptor; MOR1A; MOR1; MOR-1; M-OR-1
Class: GPCR rhodopsin
Function: Receptor for natural and synthetic opioids including morphine, heroin, DAMGO, fentanyl, etorphine, buprenorphin and methadone. Agonist binding to the receptor induces coupling to an inactive GDP-bound heterotrimeric G-protein complex and subsequent exchange of GDP for GTP in the G-protein alpha subunit leading to dissociation of the G-protein complex with the free GTP-bound G-protein alpha and the G-protein beta-gamma dimer activating downstream cellular effectors. The agonist- and cell type-specific activity is predominantly coupled to pertussis toxin-sensitive G(i) and G(o) G alpha proteins, GNAI1, GNAI2, GNAI3 and GNAO1 isoforms Alpha-1 and Alpha-2, and to a lesser extent to pertussis toxin-insensitive G alpha proteins GNAZ and GNA15. They mediate an array of downstream cellular responses, including inhibition of adenylate cyclase activity and both N-type and L-type calcium channels, activation of inward rectifying potassium channels, mitogen-activated protein kinase (MAPK), phospholipase C (PLC), phosphoinositide/protein kinase (PKC), phosphoinositide 3-kinase (PI3K) and regulation of NF-kappa-B. Also couples to adenylate cyclase stimulatory G alpha proteins. The selective temporal coupling to G-proteins and subsequent signaling can be regulated by RGSZ proteins, such as RGS9, RGS17 and RGS4. Phosphorylation by members of the GPRK subfamily of Ser/Thr protein kinases and association with beta-arrestins is involved in short-term receptor desensitization. Beta-arrestins associate with the GPRK-phosphorylated receptor and uncouple it from the G-protein thus terminating signal transduction. The phosphorylated receptor is internalized through endocytosis via clathrin-coated pits which involves beta-arrestins. The activation of the ERK pathway occurs either in a G-protein-dependent or a beta-arrestin-dependent manner and is regulated by agonist-specific receptor phosphorylation. Acts as a class A G-protein coupled receptor (GPCR) which dissociates from beta-arrestin at or near the plasma membrane and undergoes rapid recycling. Receptor down-regulation pathways are varying with the agonist and occur dependent or independent of G-protein coupling. Endogenous ligands induce rapid desensitization, endocytosis and recycling whereas morphine induces only low desensitization and endocytosis. Heterooligomerization with other GPCRs can modulate agonist binding, signaling and trafficking properties. Involved in neurogenesis. Isoform 12 couples to GNAS and is proposed to be involved in excitatory effects. Isoform 16 and isoform 17 do not bind agonists but may act through oligomerization with binding-competent OPRM1 isoforms and reduce their ligand binding activity. Receptor for endogenous opioids such as beta-endorphin and endomorphin.

Drugs by highest clinical status
Approved: Propoxyphene Hydrochloride (modulator); Levomethadyl Acetate (agonist); Anileridine Hydrochloride (modulator); Buprenorphine (agonist); Naloxegol (modulator); Alvimopan (antagonist); Fentanyl (modulator); Alfentanil (agonist); Methadyl Acetate (agonist); Buprenorphine + naloxone (agonist); Diphenoxylate (agonist); Naldemedine Tosylate (antagonist); Remifentanil (agonist); Morphine (modulator); Naloxone (antagonist); Hydrocodone (modulator); Anileridine (agonist); Nalfurafine hcl (inhibitor); Oxycodone (modulator); Methylnaltrexone bromide (modulator); Hydromorphone (inhibitor); Eluxadoline (modulator); Levopropoxyphene Napsylate Anhydrous (modulator); Tapentadol hydrochloride (modulator)
Phase 3: Morphine-6-glucuronide (agonist); GRT-6005 (modulator); NKTR-181 (agonist)
Phase 2: TD-1211 (modulator); OPNT001 (antagonist); ALKS33; Met-enkephalin (inhibitor); ORP-101; Carfentanil (agonist); TPM-1/Morphine (inhibitor)
Phase 1: Cyt-1010 (agonist); GSK1521498 (agonist); TRV734 (agonist); NOCICEPTIN (inhibitor); AIKO-150 (antagonist); MCP-201 (agonist); SALVINORIN A (inhibitor)
Discontinued in Phase 2: BCH-2687 (agonist); Transdur-sufentanil (agonist); ADL-5945 (antagonist); TREFENTANIL HYDROCHLORIDE (agonist); Frakefamide (agonist); MIRFENTANIL HYDROCHLORIDE (agonist); DPI-3290 (agonist); Dynorphin a (inhibitor)
Discontinued in Phase 1: ADL-7445 (antagonist); KN-203 (agonist); VP004
Preclinical: GNTI (antagonist); LY-25582 (antagonist)
Terminated: 443C81 (modulator); BCH-150 (modulator); Sameridine (modulator); DBO-11 (agonist); DBO-17 (agonist); BIPHALIN (inhibitor); SB-213698 (inhibitor); SNF-9007 (inhibitor)
Investigative: Dmt-Sar-Phe-D-2-Nal-NH (inhibitor); NE-2 (agonist); CODEINONE (inhibitor); AIKO-152 (modulator); [Tyr-Pro-Phe-Phe-NH-]2 (inhibitor); DC6S (inhibitor); Tyr-Pro-Hfe-Phe-NH2 (inhibitor); AIKO-151 (antagonist); MM3A6S (inhibitor); BREMAZOCINE (inhibitor); Tyr-Pro-Hfe-Pro-NH2 (inhibitor); NCT-400 (modulator); Tyr-Pro-D-(NMe)Phe-D-Pro-NH2 (inhibitor); 6-(4-(2-(benzylamino)ethyl)phenoxy)picolinamide (inhibitor); Tyr-Pro-Phe-Phg-NH2 (inhibitor); SL-3111 (inhibitor); Tyr-Pro-Phe-D-Phg-NH2 (inhibitor); Tyr-Sar-Phe-D-2-Nal-NH2 (inhibitor); Ac-D-pro-L-Phe-D-trp-L-Phe-NH2 (inhibitor); [D-Ala2]Met-enkephalinamide (inhibitor); ORIPAVINE (inhibitor); YGGWL-NH2 (inhibitor); KIN-4044 (antagonist); Tyr-D-Ala-Gly-NMePhe (inhibitor); M3B6S (inhibitor); Endomorphins (modulator); DM3A6S (inhibitor); Tyr-Pro-Phe-Hfe-NH2 (inhibitor); (+/-)-TRANS-U-50488 METHANESULFONATE (inhibitor); 3-(2-Methyl-2-aza-bicyclo[3.3.1]non-5-yl)-phenol (inhibitor); AKUAMMINE (inhibitor); Semorphone (modulator); YGWFL-NH2 (inhibitor); YRFB (inhibitor); NRT-300 (modulator); H-Tyr-D-Ala-(R or S)Atc-Asp-Val-Val-Gly-NH2 (inhibitor); Tyr-Pro-Phg-Pro-NH2 (inhibitor); C6S (inhibitor); Tyr-Pro-Phe-D-2-Nal-NH2 (inhibitor); Tyr-D-Ala-Phe-Thr[-D-Glc(OAc)4]-Tyr-Pro-Ser-NH2 (inhibitor); Tyr-Pro-Phe-D-Ala-Bn (inhibitor); naloxonazine (antagonist); Tyr-Pro-Phg-Phe-NH2 (inhibitor); KNT-5 (inhibitor); N-alpha-amidino-Tyr(Me)-D-Pro-Gly-Trp-Phe-NH2 (inhibitor); Ac-L-Phe-D-trp-L-Phe-D-pro-NH2 (inhibitor); DM3B6S (inhibitor); Tyr-Pro-Phe-Ala-Bn (inhibitor); YPAA-NH2 (inhibitor); KIN-3031 (modulator); Tyr-Pro-Phe-D-Val-Bn (inhibitor); [Tyr-Pro-Phe-NH-CH2-]2 (inhibitor); YAWF-NH2 (inhibitor); Tyr-Pro-Trp-D-Val-Bn (inhibitor); H-Tyr-D-Ala-Tic-Asp-Val-Val-Gly-NH2 (inhibitor); YPWA-NH2 (inhibitor); Ethylmorphine (agonist); THEBAINE (inhibitor); [Tyr-Pro-Phe-Phe-NH-CH2-]2 (inhibitor); Ac-YGGFL-NH2 (inhibitor)
Investigative: Tyr-(R)-spiro-Aba-Gly-Phe-NH2 (inhibitor); D-Phe-Cys-Tyr--Trp-Lys-Thr-Pen-Thr-NH2 (inhibitor); MORPHICEPTIN (inhibitor); DIHYDROAKUAMMINE (inhibitor); 6-(2-benzylisoindolin-5-yloxy)nicotinamide (inhibitor); Tyr-Pro-Trp-Gly-Bn (inhibitor); CYPRODIME (inhibitor); MORPHINONE (inhibitor); PL017 (agonist); ADC-5510 (antagonist); MM3B6S (inhibitor); M3S (inhibitor); Tyr-Pro-Trp-D-Ala-Bn (inhibitor); Beta-funaltrexamine (inhibitor); KRP-110 (modulator); H-Tyr-D-Ala-Aic-Asp-Val-Val-Gly-NH2 (inhibitor); KRP-100 (antagonist); [Tyr-Pro-Phe-NH-]2 (inhibitor); H-Aba-ser-Gly-Phe-Leu-Thr-OH (inhibitor); Tyr-(R)-Aba-Gly-Phe-NH2 (inhibitor); H-Dmt-Tic-Lys-NH-Ph (inhibitor); H-Dmt-Tic-Gly-NH-CH2-Bid (inhibitor); H-Dmt-Tic-D-Asp-N(Me)-Ph (inhibitor); H-Dmt-Tic-NH-(R)CH(CH2-COOH)-Bid (inhibitor); H-Dmt-Tic-Glu-Dap(6DMN)-NH(2) (inhibitor); Tyr-Pro-D-Phe-Pro-NH2 (inhibitor); H-mCpa-ala-Gly-Phe-leu-OH (inhibitor); H-Dmt-D-Arg(NO2)-Phe-Lys(Z)-NH2 (inhibitor); H-Dmt-D-Arg(NO2)-Phe-Lys(Z)-OH (inhibitor); H-Aba-ala-Gly-Phe-Met-OH (inhibitor); Tyr-D-Ala-Gly-Phe-Met-NH2 (inhibitor); Tyr-Pro-3,5Dmp-Phe-NH2 (inhibitor); H-Dmt-Tic-NH-CH2-CH2-NH2 (inhibitor); Ac-RYYRIK-GGG-K-(NH2)-YRFB-GGGGG (inhibitor); Tyr-Pro-Phe-Phe-OCH2CH3 (inhibitor); N-alpha-amidino-Tyr(Me)-Pro-Trp-p-Cl-Phe-NH2 (inhibitor); (H-Dmt-Tic-Glu-NH-(CH(2))(5)-CO-Dap(6DMN)-NH(2) (inhibitor); H-Tyr-c[D-Orn-Aic-Glu]-NH2 (inhibitor); 3,6-bis(Dmt-Tic-NH-methyl)-2(1H)-pyrazinone (inhibitor); 2-Benzylaminomethyl-3-hydroxymorphinan (inhibitor); PTI-601 (modulator); M6S (inhibitor); Antanal 1 (inhibitor); KETOCYCLAZOCINE (inhibitor); UFP-502 (inhibitor); H-Dmt-Tic-D-Asp-NH-Ph (inhibitor); Dimethylthiambutene (agonist); H-Dmt-Tic-Asp-NH-Bzl (inhibitor); Etorphine (agonist); H-Tyr-Pro-Phe-Phe-NH-CH2-CH2-NH Tic Dmt-H (inhibitor); Tyr-Pro-L-Phe-Pro-NH2 (inhibitor); Tyr-D-Ala-Phe-Asp-Val-Val-Thr[Beta-D-Glc]-Gly-NH2 (inhibitor); Dmt-Pro-Trp-D-2-Nal-NH2 (inhibitor); H-Tyr-Tic-Phe-Phe-OH (inhibitor); 6-(2-phenethylisoindolin-5-yloxy)nicotinamide (inhibitor); UFP-512 (inhibitor); SPIROINDANYLOXYMORPHONE (inhibitor); Tyr-(NMe)Ala-L-Phe-D-Pro-NH2 (inhibitor); H-Dmt-Tic-Gly-N(Me)-Ph (inhibitor); H-Tyr-D-Ala-Gly-Phe-NH-NH-D-Phe-D-Asp-D-Nle-Trp-H (inhibitor)
Investigative: H-Dmt-Tic-(2R,3R)-beta-MeCha-Phe-OH (inhibitor); NalBzOH (inhibitor); CTAP (antagonist); Leucine-enkephalin (inhibitor); MCL-457 (inhibitor); DADLE (inhibitor); H-D-Trp-c[Cys-Tyr-D-Trp-Arg-Thr-Pen]-Thr-NH2 (inhibitor); 1-[3-(4-biphenyl)-(1,2,4-triazol-4-yl) ]-3-phenol (inhibitor); Tyr-Pro-Dmt-Phe-NH2 (inhibitor); H-Tyr-c[D-Orn-(D or L)Atc-Glu]-NH2 (inhibitor); Tyr-D-Ala-Phe-Glu-Val-Val-Gly-NH2 (inhibitor); H-Aba-Gly-Gly-Phe-Leu-OH (inhibitor); Tyr-D-Met-Phe-His-Leu-Met-Asp-NH2 (inhibitor); C[L-Phe-D-pro-L-Tyr(OMe)-D-trp] (inhibitor); D-Phe-Cys-Tyr-D-Trp-Arg-Thr-Pen-Thr-NH2(CTAP) (inhibitor); N-isobutylnoroxymorphone (inhibitor); H-Dmt-Tic-NH-(CH2)6-NH-Dmt-H (inhibitor); 1,10-bis-(Dmt-Tic-amino)decane (inhibitor); H-Dmt-Tic-NH-CH2-Bta (inhibitor); Tyr-Pro-D-Phg-Phe-NH2 (inhibitor); KNT-63 (inhibitor); SB-0304 (inhibitor); H-Dmt-Aba-Gly-NH-CH2-Ph (inhibitor); Tyr-Pro-L-(NMe)Phe-Pro-NH2 (inhibitor); 3,6-bis(Dmt-Tic-NH-propyl)-2(1H)-pyrazinone (inhibitor); C[L-Phe-D-pro-L-Phe-D-trp] (inhibitor); Ac-RYYRIK-K-(NH2)-YRFB (inhibitor); H-Dmt-Tic-Lys(Ac)-NH-CH2-Ph (inhibitor); H-2',6'-dimethyltyrosine-Tic-OH (inhibitor); H-Dmt-Aba-Gly-NH-CH2-Bid (inhibitor); FLUPERAMIDE (inhibitor); H-Dmt-Tic-NH-(S)CH(CH2-COOH)-Bid(N1-Me) (inhibitor); C[L-Ala-D-pro-L-Phe-D-trp] (inhibitor); H-mCpa-ser-Gly-Phe-Leu-Thr-OH (inhibitor); H-Dmt-Tic-Lys(Z)-NH-Ph (inhibitor); Tyr-Pro-Phe-Phe-N(CH3)2 (inhibitor); Tyr-Pro-Mmp-Phe-NH (inhibitor); N-alpha-amidino-Tyr(Me)-Pro-Trp-Phe-NH2 (inhibitor); D-PhGly-Cys-Tyr-D-Trp-Lys-Thr-Pen-Thr-NH2 (inhibitor); Dynorphin(1-8) (inhibitor); C[L-Phe-D-pro-L-Tyr-D-trp] (inhibitor); KNT-62 (inhibitor); DM6S (inhibitor); H-Dmt-Tic-NH-CH[(CH2)4-NH-Z]-Bid (inhibitor); (-)-eseroline (inhibitor); 1,4-bis-(Dmt-Tic-amino)butane (inhibitor); MR-2034 (inhibitor); Ac-RYYRIK-GGG-K-(NH2)-YAFGYPS-GG (inhibitor); H-Dmt-Tic-(2S,3S)-beta-MeCha-Phe-OH (inhibitor); H-Dmt-Tic-Gly-NH-Ph (inhibitor); H-Dmt-Tic-Lys(Ac)-NH-Ph (inhibitor); DSLET (agonist); H-Dmt-Tic-(2S,3R)-beta-MeCha-Phe-NH2 (inhibitor); H-Tyr-D-Ala-Gly-Phe-NH-NH-Phe-Asp-Nle-D-Trp-Boc (inhibitor); 1-benzhydryl-4-cyclopropylpiperidin-4-ol (inhibitor); Tyr-Pro-Tmp-Phe-NH (inhibitor); H-Dmt-Tic-Gly-NH-Bzl (inhibitor); Tyr-Pro-Imp-Phe-NH2 (inhibitor); AMINOFENTANYL (inhibitor); M3Pr6S (inhibitor)
Investigative: Tyr-D-Ala-Phe-Gly-Tyr-Pro-Thr(Beta-D-Glc)-Gly-NH2 (inhibitor); Tyr-Pro-Phe-Phe-NHCH3 (inhibitor); Dmt-Pro-Phe-D-1-Nal-NH2 (inhibitor); Tyr-D-Ala-Phe-Thr(-D-Glc)-Tyr-Pro-Ser-NH2 (inhibitor); 3,6-bis(Dmt-Tic-NH-ethyl)-2(1H)-pyrazinone (inhibitor); DELTORPHIN-II (inhibitor); MR-1029 (inhibitor); Tyr-Pro-Dmp-Phe-NH2 (inhibitor); DELTORPHIN (inhibitor); Tyr-Pro-D-Phe-D-Pro-NH2 (inhibitor); H-Dmt-Tic-NH-CH2-ImidPh (inhibitor); MR-2266 (inhibitor); H-Tyr-Pro-Phe-Phe-NH-(CH2)5-(C=O)-Dap(6DMN)-NH2 (inhibitor); H-2',6'-dimethyltyrosine-Tic-Phe-Phe-OH (inhibitor); Dmt-Pro-Phe-D-2-Nal-NH2 (inhibitor); CTOP (antagonist); H-Dmt-Tic-NH-CH2-Indn (inhibitor); Antanal 2 (inhibitor); Tyr-Pro-Phe-Phe-OC(CH3)3 (inhibitor); DERMORPHIN (inhibitor); Tyr-Pro-Phe-Phe-OCH3 (inhibitor); H-Dmt-Tic-NH-CH[(CH2)4-NH2]-Bid (inhibitor); H-Dmt-Tic-(2S,3S)-beta-MeCha-Phe-NH2 (inhibitor); MR-1526 (inhibitor); H-Dmt-Tic-Asp-N(Me)-Ph (inhibitor); 2-(2-methylquinolin-4-ylamino)-N-phenylacetamide (inhibitor); H-Dmt-Tic-(2R,3R)-beta-MeCha-Phe-NH2 (inhibitor); H-Dmt-Tic-Glu-NH-(CH2)5-NH2 (inhibitor); C[L-Tyr(OMe)-D-pro-L-Phe-D-trp] (inhibitor); Tyr-Pro-L-(NMe)Phe-D-Pro-NH2 (inhibitor); H-Dmt-Tic-NH-CH2-Indl (inhibitor); H-Dmt-Tic-Asp-NH-Ph (inhibitor); H-Aba-ala-Gly-Phe-leu-OH (inhibitor); H-D-Tca-c[Cys-Tyr-D-Trp-Arg-Thr-Pen]-Thr-NH2 (inhibitor); H-Tyr-D-Ala-Gly-Phe-NH-NH-(NMe)Phe-Asp-Nle-Trp-Ac (inhibitor); H-Dmt-Tic-NH-(R)CH(CH2-COOH)-Bid(N1-Me) (inhibitor); C[L-Tyr-D-pro-L-Phe-D-trp] (inhibitor); Tyr-(S)-Aba-Gly-Phe-NH2 (inhibitor); H-Dmt-Tic-Lys-NH-CH2-Ph (inhibitor); H-Dmt-Tic-NH-(D)-CH[(CH2)4-NH-Z]-Bid (inhibitor); H-Dmt-Tic-(2S,3R)-beta-MeCha-Phe-OH (inhibitor); H-Dmt-Tic-(2R,3S)-beta-MeCha-Phe-OH (inhibitor); H-Apa-ala-Gly-Phe-leu-OH (inhibitor); 1,6-bis-(N,N-dimethyl-Dmt-Tic-NH)hexane (inhibitor); H-Dmt-Tic-Lys(Z)-NH-CH2-Ph (inhibitor); H-D-Tic-c[Cys-Tyr-D-Trp-Arg-Thr-Pen]-Thr-NH2 (inhibitor); 1,6-bis-(Dmt-Tic-amino)hexane (inhibitor); ZYKLOPHIN (inhibitor); M3P6S (inhibitor); CARBOXYFENTANYL (inhibitor); H-Dmt-Tic-NH-(CH2)6-NH-Phe-H (inhibitor); 1-[3-(3-biphenyl)-(1,2,4-triazol-4-yl) ]-3-phenol (inhibitor); Tyr-Pro-Phe-Phe-OCH2OH (inhibitor); 3,6-bis(Dmt-Tic-NH-butyl)-2(1H)-pyrazinone (inhibitor); H-Dmt-Tic-NH-CH2-Imid (inhibitor); Tyr-Pro-Phe-Phe-NHNH2 (inhibitor); [3H]U69593 (inhibitor); H-Dmt-Tic-NH-CH2-Boa (inhibitor); H-Dmt-Tic-Glu-NH2 (inhibitor); M3A6S (inhibitor)
Investigative: H-Dmt-Tic-NH-CH[(CH2)4-NH-Ac]-Bid (inhibitor); M3IBu6S (inhibitor); H-Dmt-Tic-NH-(CH2)6-NH-Tic-H (inhibitor); H-Cdp-ser-Gly-Phe-Leu-Thr-OH (inhibitor); D-Phe-Cys-Tyr-D-Trp-Lys-Thr-Pen-Thr-NH2(CTP) (inhibitor); Tyr-(S)-spiro-Aba-Gly-Phe-NH2 (inhibitor); H-Dmt-Aba-Gly-NH-Ph (inhibitor); Ac-RYYRIK-K-(NH2)-YAFGYPS (inhibitor); Tyr-Pro-Emp-Phe-NH2 (inhibitor); Tyr-Pro-L-Phe-D-Pro-NH2 (inhibitor); H-Tyr-Pro-Ala-Phe-NH2 (inhibitor); Oxymorphone semicarbazone hydrochloride (inhibitor); H-Tyr-Tic-Cha-Phe-OH (inhibitor); H-Tyr-Pro-Dap(6DMN)-Phe-NH2 (inhibitor); H-Dmt-Tic-(2R,3S)-beta-MeCha-Phe-NH2 (inhibitor); 3-Methylthiofentanyl (agonist); (-)-cyclorphan (inhibitor); 5-(4-((phenethylamino)methyl)phenoxy)picolinamide (inhibitor); MCL-117 (inhibitor); 17-(Cyclopropylmethyl)-N-phenylmorphinan-3-amine (inhibitor); 1-benzhydryl-4-isopropylpiperidin-4-ol (inhibitor); Tyr-D-Pro-Gly-Trp-NMeNle-Asp-Phe-NH2 (inhibitor); BUTORPHAN (inhibitor); 1-benzhydryl-4-tert-butylpiperidin-4-ol (inhibitor); 8-carboxamidocyclazocine (inhibitor); quadazocine (antagonist); 17-methyl-4'-methyldihydromorphinone (inhibitor); MCL-443 (inhibitor); H-Cpa-Gly-Gly-Phe-Met-OH (inhibitor); MCL-450 (inhibitor); Dcp-c[D-Cys-Gly-Phe(pNO2)-D-Cys]NH2 (inhibitor); OXYMORPHINDOLE (inhibitor); MCL-458 (inhibitor); H-Tyr-D-Ala-Gly-Phe-NH-NH-Phe-Asp-Nle-Trp-Ac (inhibitor); Naltrexone-6-alpha-ol (inhibitor); MCL-139 (inhibitor); Dmt-Pro-Dmt-Phe-NH2 (inhibitor); MCL-429 (inhibitor); naltriben (antagonist); Dmt-Pro-Phe-Phe-NH2 (inhibitor); CYCLORPHAN (inhibitor); MCL-145 (inhibitor); NORBINALTORPHIMINE (inhibitor); 3-(1-benzylpiperidin-4-yl)-5-chloro-1H-indole (inhibitor); Dmt-Pro-3,5Dmp-Phe-NH2 (inhibitor); [3H]diprenorphine (antagonist); 6beta-naltrexol HCl (inhibitor); MCL-153 (inhibitor); C[L-Phe-D-pro-L-Phe-L-trp] (inhibitor); Dmt-Pro-Mmp-Phe-NH2 (inhibitor); CYCLAZOCINE (inhibitor); MCL-433 (inhibitor); 4-phenyl-1-(1-phenylpropyl)piperidin-4-ol (inhibitor); NRP290 (agonist); M6G thiosaccharide analogue (inhibitor); MCL-434 (inhibitor); 4-phenyl-1-(1-phenylethyl)piperidin-4-ol (inhibitor); MCL-446 (inhibitor); H-Tyr-c[D-Allylgly-Gly-Phe-L-Allylgly]NH2 (inhibitor); MCL-435 (inhibitor)
Investigative: H-Tyr-D-Ala-Gly Phe-Pro-Leu-Trp-O-3,5-Bzl(CF3)2 (inhibitor); Trans-H-Tyr-c[D-AllylGly-Gly-Phe-D-Allylgly]-OH (inhibitor); 6-(Allyl-methyl-amino)-4,4-diphenyl-heptan-3-ol (inhibitor); Tyr-D-Nle-Gly-Trp-NMeNle-Asp-Phe-NH2 (inhibitor); MCL-182 (inhibitor); TQ-1017 (agonist); MCL-447 (inhibitor); 17-Methylmorphinan-3-yl 4-Iodophenyl Carbamate (inhibitor); N-Benzyl-17-(cyclopropylmethyl)morphinan-3-amine (inhibitor); MCL-183 (inhibitor); Deprotected cogener of M6G (inhibitor); MCL-144 (inhibitor); MCL-428 (inhibitor); H-Tyr-D-Ala-Gly-Phe-Pro-Leu-Trp-NMe-3,5-Bzl(CF3)2 (inhibitor); MCL-448 (inhibitor); H-Tyr-D-Ala-Gly-Phe-Pro-Leu-Trp-O-Bzl (inhibitor); [Dcp1]Dyn A(1-11)-NH2 (inhibitor); SN-23 (inhibitor); 6-desoxonaltrexone (inhibitor); 1-benzhydryl-4-(pyridin-2-yl)piperidin-4-ol (inhibitor); 4-(4-((phenethylamino)methyl)phenoxy)benzamide (inhibitor); Dmt-Pro-Imp-Phe-NH2 (inhibitor); 14-O-phenylpropylnaltrexone (inhibitor); MC-CAM (inhibitor); MCL-432 (inhibitor); DAMGO (inhibitor); DPDPE (inhibitor); Tyr-D-Ala-Gly-Phe-Met-Pro-Leu-Trp-NH-Bzl (inhibitor); MCL-147 (inhibitor); 6-(4-(3-(benzylamino)propyl)phenoxy)nicotinamide (inhibitor); dynorphin B (agonist); H-Cdp-Gly-Gly-Phe-Leu-OH (inhibitor); Dimepheptanol (inhibitor); H-Tyr-c[D-Allylgly-Gly-Phe-D-Allylgly]NH2 (inhibitor); 6-(4-((phenethylamino)methyl)phenoxy)nicotinamide (inhibitor); C[L-mTyr-D-pro-L-Phe-D-trp] (inhibitor); H-Tyr-D-Ala-Gly-Phe-NH-NH-Trp-D-Nle-D-Asp-D-Phe-H (inhibitor); PHENAZOCINE (inhibitor); 1-benzhydryl-4-(4-propylphenyl)piperidin-4-ol (inhibitor); MCL-445 (inhibitor); MCL-449 (inhibitor); N-(17-Methylmorphinan-3-yl)-N'-phenylurea (inhibitor); MCL-431 (inhibitor); Dmt-Pro-Tmp-Phe-NH2 (inhibitor); Dhp-c[D-Cys-Gly-Phe(pNO2)-D-Cys]NH2 (inhibitor); H-Tyr-D-Ala-Gly-Phe-Pro-Leu-Trp-NH-3,5-Bzl(CF3)2 (inhibitor); MCL-149 (inhibitor); LOFENTANIL (inhibitor); H-Tyr-Gly-Gly-Phe-Met-NH2 (inhibitor); ELAEOCARPENINE (inhibitor); Beta-endorphin (antagonist); MCL-451 (inhibitor); normorphine (agonist); 6-(4-(2-(benzylamino)ethyl)phenoxy)nicotinamide (inhibitor); Diprenorphine (antagonist); H-Tyr-D-Ala-Gly-Phe-Pro-Leu-Trp-NMe-Bzl (inhibitor); 2-Hydroxymethyl-3-hydroxymorphinan (inhibitor); N-Benzyl-17-(cyclobutylmethyl)morphinan-3-amine (inhibitor); MCL-154 (inhibitor); H-Tyr-D-Ala-Gly-Phe-Pro-Leu-Trp-NH-Bzl (inhibitor)
Investigative: H-Tyr-c[D-Allylgly-Gly-Phe-D-Allylgly]-OH (inhibitor); HERKINORIN (inhibitor); ENDOMORPHIN-1 (inhibitor); Clocinnamox (inhibitor); Cis-H-Tyr-c[D-AllylGly-Gly-Phe-D-Allylgly]-OH (inhibitor); H-Cdp-ala-Gly-Phe-leu-OH (inhibitor); H-Tyr-D-Ala-Gly-Phe-NH-NH-D-Trp-Nle-Asp-Phe-Bo (inhibitor); Bis-((-)-N-propargylmorphinan-3-yl) sebacoylate (inhibitor); ethylketocyclazocine (agonist); 3-desoxy-3-carboxamidonaltrexone (inhibitor); Dmt-Pro-Emp-Phe-NH2 (inhibitor); METAZOCINE (inhibitor); SN-28 (inhibitor); ETONITAZENE (inhibitor); H-Cpa-Gly-Gly-Phe-Met-NH2 (inhibitor); SN-11 (inhibitor); Benzyl derivative of M6G (inhibitor); Tyr-D-Nle-Gly-D-Trp-Nle-Asp-Phe-NH2 (inhibitor); HTyr-Gly-Gly-Phe-Leu-Arg-Arg-lle-Arg-Pro-LysNH2 (inhibitor); 17-(Cyclobutylmethyl)-N-phenylmorphinan-3-amine (inhibitor); MCL-444 (inhibitor); H-Tyr-c[D-Cys-Gly-Phe-D-Cys]NH2 (inhibitor); Dmt-Pro-Dmp-Phe-NH2 (inhibitor); H-Tyr-c[D-Cys-Gly-Phe-L-Cys]NH2 (inhibitor); Tyr-Gly-Gly-Trp-NMeNle-Asp-Phe-NH2 (inhibitor); N-(4-Iodophenyl)-N'-(17-methylmorphinan-3-yl)urea (inhibitor); 1-benzhydryl-4-(4-ethylphenyl)piperidin-4-ol (inhibitor); RTI-5989-31 (inhibitor); 6-(4-((benzylamino)methyl)phenoxy)nicotinamide (inhibitor); [Leu5]enkephalin (inhibitor); C[L-Phe-D-pro-L-mTyr-D-trp] (inhibitor); 3-Methylfentanyl (agonist); ENDOMORPHIN 2 (inhibitor); 4-phenyl-1-(1-phenylbutyl)piperidin-4-ol (inhibitor); Tyr-D-Phe-Gly-Trp-NMeNle-Asp-Phe-NH2 (inhibitor); 1-(dio-tolylmethyl)-4-phenylpiperidin-4-ol (inhibitor); 4-(Spiro[chromene-2,4'-piperidine]-4-yl)phenol (inhibitor); Tyr-D-Phe-Gly-Trp-Nle-Asp-Phe-NH2 (inhibitor); 1-benzhydryl-4-ethoxy-4-phenylpiperidine (inhibitor); 8-azabicyclo[3.2.1]octan-3-yloxy-benzamide (inhibitor); 1-benzhydryl-4-butylpiperidin-4-ol (inhibitor); 4-phenyl-1-(1-phenylheptyl)piperidin-4-ol (inhibitor); Tyr-D-Ala-Gly-D-Trp-Nle-Asp-Phe-NH2 (inhibitor); 1-benzhydryl-4-(3-methoxyphenyl)piperidin-4-ol (inhibitor); 1-benzhydryl-4-phenylpiperidin-4-ol (inhibitor); 1-benzhydryl-4-p-tolylpiperidin-4-ol (inhibitor); Tyr-D-Ala-Gly-D-Trp-NMeNle-Asp-Phe-NH2 (inhibitor); Tyr-D-Nle-Gly-Trp-Nle-Asp-Phe-NH2 (inhibitor); 1-benzhydryl-4-(4-bromophenyl)piperidin-4-ol (inhibitor); 1-benzhydryl-4-hexylpiperidin-4-ol (inhibitor); 1-benzhydryl-4-(3-phenylpropyl)piperidin-4-ol (inhibitor); 1-benzhydryl-4-cyclohexylpiperidin-4-ol (inhibitor); 1-benzhydryl-4-o-tolylpiperidin-4-ol (inhibitor); Tyr-D-Phe-Gly-D-Trp-Nle-Asp-Phe-NH2 (inhibitor); 4-phenyl-1-(phenyl(o-tolyl)methyl)piperidin-4-ol (inhibitor); 1-benzhydryl-4-(3-fluorophenyl)piperidin-4-ol (inhibitor); 1-(1,2-diphenylethyl)-4-phenylpiperidin-4-ol (inhibitor); Dihydromorphine (agonist); 1-benzhydryl-4-(thiophen-2-yl)piperidin-4-ol (inhibitor); O-DESMETHYL TRAMADOL (inhibitor)
Investigative: Tyr-D-Nle-Gly-D-Trp-NMeNle-Asp-Phe-NH2 (inhibitor); 1-benzhydryl-4-(4-methoxyphenyl)piperidin-4-ol (inhibitor); 4-phenyl-1-(phenyl(m-tolyl)methyl)piperidin-4-ol (inhibitor); 1-benzhydryl-4-m-tolylpiperidin-4-ol (inhibitor); H-Tyr-D-Ala-Gly-Phe-NH-NH-Phe-Asp-Nle-D-Trp-H (inhibitor); 1-benzhydryl-4-(2-fluorophenyl)piperidin-4-ol (inhibitor); H-Tyr-D-Ala-Gly-Phe-NH-NH-Phe-Asp-Nle-Trp-Boc (inhibitor); 4-phenyl-1-(1-phenylhexyl)piperidin-4-ol (inhibitor); 4-phenyl-1-(1-phenylpentyl)piperidin-4-ol (inhibitor); 1-benzhydryl-4-methoxy-4-phenylpiperidine (inhibitor); 1-benzhydryl-4-(4-fluorophenyl)piperidin-4-ol (inhibitor); Tyr-D-Ala-Gly-Phe-NH-NH-Phe-Asp-NMeNle-D-Trp-Boc (inhibitor); Tyr-D-Ala-Gly-Trp-NMeNle-Asp-Phe-NH2 (inhibitor); 1-(2-ethoxy-1-phenylethyl)-4-phenylpiperidin-4-ol (inhibitor); 1-benzhydryl-4-(2-methoxyphenyl)piperidin-4-ol (inhibitor); Tyr-D-Phe-Gly-D-Trp-NMeNle-Asp-Phe-NH2 (inhibitor); Tyr-D-Ala-Gly-Trp-Nle-Asp-Phe-NH2 (inhibitor); H-Tyr-D-Ala-Gly-Phe-NH-NH-D-Trp-Nle-Asp-Phe-H (inhibitor); 1-benzhydryl-4-(4-chlorophenyl)piperidin-4-ol (inhibitor); 1-benzhydryl-4-phenyl-4-propoxypiperidine (inhibitor); 4-phenyl-1-(phenyl(p-tolyl)methyl)piperidin-4-ol (inhibitor); 1-benzhydryl-4-(furan-2-yl)piperidin-4-ol (inhibitor); 1-benzhydryl-4-benzylpiperidin-4-ol (inhibitor); ICI-199441 (inhibitor); FALCARINDIOL (inhibitor); 4-(Spiro[chromene-2,4'-piperidine]-4-yl)benzamide (inhibitor); SOMATOSTATIN (inhibitor); (+/-)-nantenine (inhibitor); 4-(4-butylpiperidin-1-yl)-1-o-tolylbutan-1-one (inhibitor)
